WP493 MAPK signaling pathway
Mus musculus, miEAA, miRWalk Pathways mature

microRNAs (69):
mmu-miR-26a-5p, mmu-miR-136-5p, mmu-miR-340-5p, mmu-miR-381-3p, mmu-miR-20a-5p, mmu-miR-223-3p, mmu-miR-362-5p, mmu-miR-92a-3p, mmu-miR-140-5p, mmu-miR-181a-5p, mmu-miR-145a-5p, mmu-miR-297a-5p, mmu-miR-150-5p, mmu-miR-15a-5p, mmu-miR-30a-5p, mmu-miR-1a-3p, mmu-miR-495-3p, mmu-miR-200c-3p, mmu-miR-210-3p, mmu-miR-122-5p, mmu-miR-30e-5p, mmu-miR-449a-5p, mmu-miR-709, mmu-miR-21a-5p, mmu-miR-128-3p,
mmu-miR-19b-3p, mmu-miR-135b-5p, mmu-miR-351-5p, mmu-miR-101a-3p, mmu-let-7c-5p, mmu-miR-103-3p, mmu-miR-298-5p, mmu-miR-29b-3p, mmu-mir-483, mmu-miR-190a-5p, mmu-miR-146a-5p, mmu-miR-93-5p, mmu-miR-181b-5p, mmu-miR-27b-3p, mmu-let-7d-5p, mmu-miR-137-3p, mmu-miR-106b-5p, mmu-miR-125b-5p, mmu-miR-34b-5p, mmu-miR-301b-3p, mmu-miR-133a-3p, mmu-miR-206-3p, mmu-mir-137, mmu-miR-200b-3p, mmu-miR-7b-5p,
mmu-miR-541-5p, mmu-miR-124-3p, mmu-miR-324-3p, mmu-miR-31-5p, mmu-miR-9-5p, mmu-miR-17-5p, mmu-miR-30d-5p, mmu-miR-503-5p, mmu-miR-183-5p, mmu-miR-155-5p, mmu-miR-24-3p, mmu-let-7b-5p, mmu-miR-16-5p, mmu-miR-143-3p, mmu-miR-758-3p, mmu-miR-141-3p, mmu-miR-149-5p, mmu-miR-425-5p, mmu-miR-451a
